Organism: Homo sapiens
Source: ChEA3 tissue library, endocrine glands
Content: genes co-expressed with the factor in samples of this tissue

Co-expressed genes (300):
ZNF217 NUP98 ANKRD28 EIF2A RNF169 WDFY1 ITPRID2 IPO7 ZFC3H1 EGFR PRKD3 DIDO1 AL109923.1 SOCS6 EIF4B PLCG1 RALGAPB ERBIN RTTN CUL4B CTC-471F3.5 QSER1 LHFPL2 REST ZNF740
MAP3K4 TRIO RHOT1 THSD4 TASOR2 ATXN1 NCOA3 ASXL1 ICE1 SLC5A4 USP34 ZFP91 MAP3K7 USP24 RESF1 WAPL NFXL1 DESI2 DIS3 RP11-56B16.2 POLR2M PHIP SMAD3 BRWD3 NF1
RFX7 COL12A1 MON2 ZBTB26 NRIP1 NR1D2 ZBTB38 BTAF1 MAP3K2 PDS5A ZNF507 KRT79 CDCP1 SF3B1 PJA2 PURB PICALM PRDM10 MAML2 TRIM37 ITCH OSBPL8 ODAD2 NOTCH2 KMT2A
NSMAF RANBP2 PPFIA1 USP32 TXLNA PIKFYVE PUM2 RIC1 TRIM33 SNX9 CEP57 AC007000.10 XPOT GCN1 USP9X CPSF6 ANKRD20A8P TENT4A FNDC3B COPB1 HP1BP3 PHF3 PHLDA1 TRAPPC10 STT3B
TWF1 CTD-2010I16.1 SLC4A7 SNX18P9 TRAM2 ZBTB33 HDLBP XRN2 RYK INO80 UBE4A RP11-456J20.1 MICAL2 SLC6A6 TBC1D8 GLUD1 NID2 JAK1 C15orf62 EVC TOX2 MTX3 EXOC8 LSM14B TCF20
LA16C-60H5.7 RIPK1 VPS13A SEC24B ANKRD50 ZFYVE9 EFR3A ZNF518B NFRKB NR3C1 PTP4A2 HMGA1P1 HUWE1 AHNAK AHCTF1 TENT2 HNRNPA1P49 CAPN7 EDEM1 DNHD1 RUNX2 ARCN1 UGT1A10 CNOT1 ZXDC
MDN1 ATM ANKRD20A7P NR2C2 HIVEP2 GPR135 FER AC005336.4 OMG XBP1P1 MATR3 NETO1 SPANXA1 SPANXA2 AC092881.1 MID1 AC009133.23 SPATA31C2 ACTBL2 MOB3C AKAP11 GLI3 DPY19L2P1 CSNK1G3 KLF7
RELCH PPP6R3 MAP1B ZNF84 RP11-100E13.3 GRPR IGHV1OR15-6 INHBA ZZZ3 ECPAS BOD1L1 ADAM10 OSBP FBXL4 SNX33 SYNJ2 SPEN TBC1D5 PPP4R3C HMGA1 CDK13 EEA1 PLEKHA7 CYP4F11 TASOR
RP1-21O18.3 GAPDHP33 ANKRD27 PIK3R4 TIMP2 NIPBL SYS1 ZNF592 BICD1 MARF1 RP11-553D4.2 EIF4G3 FBXW11 ATP11B BACH1 SEC24A RABGAP1 DYRK2 MYO1E TUT7 FCHO2 VEZF1 GLIS3 TPR OR51I1
DYNC1H1 SIRPB1 SNX18P4 NBPF19 RP11-162A12.3 CNBD1 SLC6A15 GSK3B THEMIS2 USP24P1 MARCHF7 ZC3H11A CTAG2 RPS6KC1 RP11-460B17.1 RP11-532F6.2 ARHGAP29 BIRC6 ZBTB44 NF1P2 FNDC3A IFNK RP11-345K9.3 RP5-1041C10.3 SLC5A3
ANGPTL2 CLIP4 HECTD1 ZCCHC2 USP25 NBPF10 SLC17A9 TP53TG5 OR52D1 MYOCD EPC2 ZBTB18 ADGRL4 LVRN ZBED4 ABHD2 AL589743.1 PRPF8 METTL4 SCAF8 RP11-566K19.8 SKIC3 MED1 COPA ZNF840P
TRPC4AP PBRM1 BNIP3P4 ATRN CAMSAP2 DNAJC10 BBS10 RP1-179N16.3 DCAF1 SEL1L MTOR DENND5A LYST OR51B4 RBM12 LITAF TMEM183A AP1G1 NAA11 ANAPC1 MIB1 GOLGA4 FASTKD2 ELK4 NXF2B

Transcription factor: SP1 (Sp1 transcription factor)
